Organism: Homo sapiens
Source: Enrichr library Rare Diseases GeneRIF ARCHS4 Predictions
Set type: genes associated with a disease
Resource: https://www.ncbi.nlm.nih.gov/gene/about-generif

Genes (200):
ABCD1 ACP5 ACSL1 ADA2 ADGRE2 ADORA2A ADPRH AMPD3 AOAH AP5B1 APOBR AQP9 ARAP1 ARHGAP31 ARRB2 BCL3 C1QA C1QC C3AR1 C5AR1 CAPG CASP5 CCR1 CCR5 CCRL2
CD14 CD163 CD274 CD4 CD40 CD68 CEBPB CHMP4B CMKLR1 CREG1 CSF1R CTSA CTSB CTSD CTSL CTSS CTSZ CXCL16 CXCL3 CYBB CYTH4 DHX58 DRAM1 EFHD2 EHBP1L1
EHD1 ELF4 ELL EMILIN2 FCER1G FCGRT FERMT3 FGR FLVCR2 FOSL2 FTL GAA GBP2 GM2A GNAI2 GNS GPR132 GPR84 GRAMD1A GRINA GRN HCK HELZ2 HK3 HLA-A
HLA-E ICAM1 IER3 IFI30 IFNGR2 IL10RA IL1RN IRAK2 IRF5 ITGAX LACTB LAMP1 LAP3 LAPTM5 LCP2 LGALS9 LGMN LHFPL2 LILRA6 LILRB1 LILRB2 LILRB3 LILRB4 LILRB5 LITAF
LRP10 LYN MAN2B1 MAP2K3 MAPKAPK2 METRNL MGAT1 MMP19 MMP9 MOB3C MSC MVP MX2 MYO9B NCF2 NFKB1 NFKB2 NFKBIE NINJ1 NOD2 NPL NUCB1 OASL OGFR OSCAR
PARP10 PARP12 PFKFB3 PIK3AP1 PIK3R5 PILRA PIM3 PLAUR PLEKHM2 PLEKHO1 PLEKHO2 PML PPM1M PPP1R18 PRKCD PSAP PTAFR PTGS2 RAB7B RAPGEF1 RELB RHOG RNF19B SBNO2 SECTM1
SIGLEC1 SIGLEC9 SIRPA SLAMF7 SLC15A3 SLC2A6 SLC43A2 SOCS3 SOD2 SPHK1 SPI1 SPSB1 SQOR SRC STAB1 STAT6 STK40 STX11 STXBP2 SUSD6 TAP1 TBXAS1 TCIRG1 TGFB1 THEMIS2
TICAM1 TLN1 TLR2 TLR4 TLR8 TMBIM1 TMEM127 TNF TNFAIP2 TNFRSF14 TNFRSF1A TNFRSF1B TNIP1 TOM1 TPP1 TRAF1 TRIM25 TYMP TYROBP UNC93B1 VASP VAV1 VSIG4 ZC3H12A ZNFX1

Set: Synovitis
